microRNA set: RSRC2
Species: Homo sapiens
Database: miEAA, NPInter mature

microRNAs (93):
hsa-miR-519a-3p, hsa-miR-550a-3p, hsa-miR-6893-3p, hsa-miR-519d-3p, hsa-miR-124-3p, hsa-miR-3163, hsa-miR-466, hsa-miR-514a-3p, hsa-miR-379-3p, hsa-miR-183-3p, hsa-miR-582-3p, hsa-miR-520h, hsa-miR-548n, hsa-miR-216a-3p, hsa-miR-3681-3p, hsa-miR-188-3p, hsa-miR-514b-3p, hsa-miR-423-5p, hsa-miR-106b-3p, hsa-miR-520c-3p, hsa-miR-4287, hsa-miR-218-1-3p, hsa-miR-378a-5p, hsa-miR-302a-3p, hsa-miR-548t-5p,
hsa-miR-429, hsa-miR-149-3p, hsa-miR-519c-3p, hsa-miR-20b-3p, hsa-miR-422a, hsa-miR-4676-3p, hsa-miR-221-3p, hsa-miR-302e, hsa-miR-670-3p, hsa-miR-215-5p, hsa-miR-520d-3p, hsa-miR-200b-5p, hsa-miR-1271-3p, hsa-miR-1976, hsa-miR-370-3p, hsa-miR-378a-3p, hsa-miR-512-3p, hsa-miR-204-5p, hsa-miR-302d-3p, hsa-miR-200c-3p, hsa-miR-520a-3p, hsa-miR-372-3p, hsa-miR-4269, hsa-miR-96-5p, hsa-miR-506-3p,
hsa-miR-192-3p, hsa-miR-600, hsa-miR-525-3p, hsa-miR-4279, hsa-miR-205-5p, hsa-miR-1200, hsa-miR-4325, hsa-miR-378c, hsa-miR-519b-3p, hsa-miR-526b-3p, hsa-miR-93-3p, hsa-miR-7-1-3p, hsa-miR-302c-3p, hsa-miR-494-3p, hsa-miR-520g-3p, hsa-miR-623, hsa-miR-524-3p, hsa-miR-586, hsa-miR-411-3p, hsa-miR-380-3p, hsa-miR-636, hsa-miR-17-3p, hsa-miR-373-3p, hsa-miR-346, hsa-miR-2054,
hsa-miR-185-3p, hsa-miR-1323, hsa-miR-204-3p, hsa-miR-211-5p, hsa-miR-212-5p, hsa-miR-520e-3p, hsa-miR-200b-3p, hsa-miR-7-2-3p, hsa-miR-889-3p, hsa-miR-302b-3p, hsa-miR-106a-3p, hsa-miR-521, hsa-miR-520b-3p, hsa-miR-20a-3p, hsa-miR-6866-3p, hsa-miR-211-3p, hsa-miR-155-3p, hsa-miR-520f-3p
